Organism: Gallus gallus
Source: Gene Ontology annotations
Aspect: biological process
Evidence codes: IEA electronic annotation

Genes annotated directly (1):
- SLC18B1 (solute carrier family 18 member B1): involved in, IEA

Further genes annotated to more specific terms (1):
ATP13A2

GO term: spermine transport
The directed movement of spermine, N,N-bis(3-aminopropyl)-1,4-diaminobutane, a polyamine formed by the transfer of a propylamine group from decarboxylated S-adenosylmethionine to spermidine, into, out of or within a cell, or between cells, by means of some agent such as a transporter or pore.
Identifier: GO:0000296
Parent terms: is a polyamine transport
Child terms with annotated genes: spermine transmembrane transport (1)
